Transcription factor: MAX (MYC associated transcriptional regulator X)
Species: Homo sapiens
Database: ChEA3 tissue library, osteoblast
Content: genes co-expressed with the factor in samples of this tissue

Co-expressed genes (300):
FTH1P11, AKT1S1, ABHD14B, GLMP, FTL, FTH1P10, FTH1P23, FTH1P8, SLC35H1, PLEKHO2, USF2, SQSTM1, WBP2, TMEM179B, GBA1, TBC1D17, TMBIM1, RAB29, HS1BP3, CSTB, FTH1, SCAMP4, GRINA, HLX, HPS1,
RAB7A, TOLLIP, GID4, PIK3R2, TMEM150A, HEXB, STEAP1, MXD4, GPNMB, TPCN1, SPNS1, PDK2, GLB1, MPZ, GNPTG, TMEM98, RNASEK, FTLP3, SGK1, FTH1P3, FTH1P21, MCOLN1, ATG13, CTSA, GNPDA1,
NEU1, THAP8, CD63, GRN, WIPI2, GM2A, BEX4, CDIPT, LTBR, SLC48A1, PIP4P1, PHLDA3, PLEKHM1, SPHK2, SCPEP1, CLCN7, FTH1P2, MAP2K2, GSTK1, OXA1L, PGAP6, NPC2, WDR45, DYRK1B, ATP6V0C,
IFI16, FTH1P15, RAB3IL1, TEX264, VAC14, MPV17, ELK1, CTSS, STARD3, FTH1P12, CTSL, DPP7, VDR, BRI3, PI4K2A, P2RX7, P2RX4, CTD-2021A8.3, SLC16A13, CTNS, DPH1, ZNF890P, FLVCR2, C16orf46, ABCC3,
TOM1, FAM86FP, SLC33A2, ATP6V1B2, HLA-E, TAOK3, SRPX, SULT1A4, RFNG, CREG1, CTSK, MAF1, RTL5, MAN2B1, GDF15, PTX3, SSU72, TIMM8AP1, STAT6, GPR108, ICOSLG, TPP1, CES2, CLIP3, WIPI1,
SLC43A1, NUCB1, SEPHS2, IL10RB, RBCK1, FN3K, SEC22B, BBS5, DNASE2, SHISA5, RND3, RAB43, RP11-671M22.4, DNAJC4, VAT1, TTC8, TSPAN31, SLC67A1, RENBP, LIPA, NATD1, TMEM147, CSF1, SCARB1, PPARG,
AOX1, SIL1, SPOCK2, CASP4, TGIF1, AKR1C2, PEPD, AIM2, CST3, CRTAP, FTH1P5, ERN1, GGCX, PPP1R37, AGTRAP, CDKN1A, LITAF, DCAKD, RHBDF2, CD82, MGAT4B, HDAC11, SPART, YPEL3, UBXN6,
CTB-50E14.5, HAVCR2, IFITM3, DENND10, SLC66A1LP, DPP4, HMGCL, TYMP, LBHD1, CORO1B, AIFM2, EEIG1, H1-12P, MME, TRMT2A, WASHC2FP, TMEM115, ICAM1, DRAM1, GPR137, SVIL, KCP, SLC7A8, CNIH3, LDOC1,
NAGPA, MMP14, ELOVL3, RASL10B, SNX3, PLTP, NAGLU, PAQR7, UXS1, APOL1, NR1H3, UPP1, TANGO2, PFKM, CLN3, MILR1, FAM117A, LMAN2, PLEKHM2, SLC25A38, SDF4, MYPOP, SRPX2, PAG1, GGT5,
TAMALIN, C15orf61, CTD-2192J16.20, VEGFB, PWWP2B, SLC8B1, TMEM140, EIF3FP3, RPL15P2, CHI3L2, THEMIS2, WDR81, HEXA, ACSF2, ERP29, ANKRD30BP1, IGF2BP2, CEBPB, PAPLN, FAM20A, UBE2L6, SLC38A7, AK2P2, NIT1, YIPF3,
VGLL4, PLD3, HEBP1, BTN3A1, LYNX1, MMP15, AP000347.4, ETV1, CH25H, TOP1MT, HOXA11, HLA-C, CBX4, RP11-651P23.4, WASH3P, NR1H2, SLC25A6, EXD3, ARHGEF5, AP5Z1, STX3, GAS6, VPS11, CCDC170, RHBDD3,
UBAP1, BCL2L1, SQOR, MTATP6P1, NAPA, PGLS, CHST2, SLC35B2, AMDHD2, NR2F1, TMEM63B, SERPINF1, THRAP3P1, HRK, CXCL6, TIMMDC1, MAP2K7, LGALS3, PNMA8B, PRKAG1, HOXA10, RAI2, ABHD4, SOX13, NRROS
